Organism: Rattus norvegicus
Source: Alliance of Genome Resources disease annotations
Evidence codes: IEA electronic annotation

Associated genes (1):
- Ndufa9 (NADH:ubiquinone oxidoreductase subunit A9): implicated via orthology, IEA based on NDUFA9 (Hsa)

Disease: nuclear type mitochondrial complex I deficiency 26
A nuclear type mitochondrial complex I deficiency that has material basis in homozygous or compound heterozygous mutation in the NDUFA9 gene on chromosome 12p13.32.
Identifier: DOID:0112086
Synonyms: MC1DN26
Parent terms: is a autosomal recessive disease; is a nuclear type mitochondrial complex I deficiency
